Rabies virus strain Street: curated Gene Ontology annotations
Source: UniProt-GOA
Evidence codes: ISS sequence or structural similarity

entry receptor-mediated virion attachment to host cell (biological process, GO:0098670)
- G (Glycoprotein): involved in, ISS

fusion of virus membrane with host endosome membrane (biological process, GO:0039654)
- G: involved in, ISS

viral membrane (cellular component, GO:0036338)
- G: located in, ISS
